# long-chain fatty acid biosynthetic process

Organism: Candida albicans SC5314
Source: Gene Ontology annotations
Aspect: biological process
Evidence codes: IBA biological aspect of ancestor; IMP mutant phenotype

The chemical reactions and pathways resulting in the formation of a long-chain fatty acid. A long-chain fatty acid has an aliphatic tail containing 13 to 22 carbons.

Genes annotated directly (2):
- FAS1 (tetrafunctional fatty acid synthase subunit): involved in, IBA
- FAS2 (trifunctional fatty acid synthase subunit): acts upstream of or within, IMP PMID:40138332

Identifier: GO:0042759
Synonyms: long-chain fatty acid anabolism; long-chain fatty acid biosynthesis; long-chain fatty acid formation; long-chain fatty acid synthesis
Parent terms: is a long-chain fatty acid metabolic process; is a fatty acid biosynthetic process
Child terms with annotated genes: palmitic acid biosynthetic process (1)
